Gene list: regulation of toll-like receptor signaling pathway (GO:0034121)
Species: Danio rerio
Database: FishEnrichr library GO Biological Process GeneRIF Predicted zscore
Set type: genes predicted for the term from their co-expression with genes already linked to it

Genes (81):
- ahr2 (aryl hydrocarbon receptor 2)
- aicda (activation induced cytidine deaminase)
- arl6ip1 (ARL6 interacting reticulophagy regulator 1)
- casp8 (caspase 8, apoptosis-related cysteine peptidase)
- cd180 (CD180 molecule)
- cebpa (CCAAT enhancer binding protein alpha)
- csf3a (colony stimulating factor 3 (granulocyte) a)
- ctsk (cathepsin K)
- cxcl11.8 (C-X-C motif chemokine ligand 11, tandem duplicate 8)
- cxcl8a (C-X-C motif chemokine ligand 8a)
- cxcl8b.1 (C-X-C motif chemokine ligand 8b, tandem duplicate 1)
- cxcr4b (C-X-C motif chemokine receptor 4b)
- cybb (cytochrome b-245 beta chain)
- elovl5 (ELOVL fatty acid elongase 5)
- enpp1 (ectonucleotide pyrophosphatase/phosphodiesterase 1)
- entpd1 (ectonucleoside triphosphate diphosphohydrolase 1)
- fhl1b (four and a half LIM domains 1b)
- fosl2 (FOS like 2, AP-1 transcription factor subunit)
- foxo1a (forkhead box O1 a)
- gadd45aa (growth arrest and DNA damage inducible alpha a)
- gdnfa (glial cell derived neurotrophic factor a)
- glrx2 (glutaredoxin 2)
- gpr132b (G protein-coupled receptor 132b)
- grna (granulin a)
- havcr1 (hepatitis A virus cellular receptor 1)
- hlx1 (H2.0 like homeo box 1)
- hs1bp3 (HCLS1 binding protein 3)
- id3 (inhibitor of DNA binding 3)
- ifi30a (IFI30 lysosomal thiol reductase a)
- ifng1r (interferon gamma related)
- il1b (interleukin 1, beta)
- il6 (interleukin 6 (interferon, beta 2))
- inpp5d (inositol polyphosphate-5-phosphatase D)
- irf7 (interferon regulatory factor 7)
- irf8 (interferon regulatory factor 8)
- klf2b (KLF transcription factor 2b)
- lyn (LYN proto-oncogene, Src family tyrosine kinase)
- m6pr (mannose-6-phosphate receptor (cation dependent))
- mafba (MAF bZIP transcription factor Ba)
- marchf8 (membrane-associated ring finger (C3HC4) 8)
- mboat4 (membrane bound O-acyltransferase domain containing 4)
- mmp13a.1 (matrix metallopeptidase 13a, tandem duplicate 1)
- mmp25b (matrix metallopeptidase 25b)
- mpeg1.1 (macrophage expressed 1, tandem duplicate 1)
- mpx (myeloid-specific peroxidase)
- msna (moesin a)
- myb (MYB proto-oncogene, transcription factor)
- myd88 (MYD88 innate immune signal transduction adaptor)
- nme2b.1 (NME/NM23 nucleoside diphosphate kinase 2b, tandem duplicate 1)
- npc1 (Niemann-Pick disease, type C1)
- optn (optineurin)
- pmaip1 (phorbol-12-myristate-13-acetate-induced protein 1)
- ponzr1 (plac8 onzin related protein 1)
- pth4 (parathyroid hormone 4)
- ptpn6 (protein tyrosine phosphatase non-receptor type 6)
- rac2 (Rac family small GTPase 2)
- rap1b (RAP1B, member of RAS oncogene family)
- rgs2 (regulator of G protein signaling 2)
- runx3 (RUNX family transcription factor 3)
- scinlb (scinderin like b)
- slc7a7 (solute carrier family 7 member 7)
- smad3a (SMAD family member 3a)
- socs1a (suppressor of cytokine signaling 1a)
- spi1b (Spi-1 proto-oncogene b)
- sting1 (stimulator of interferon response cGAMP interactor 1)
- swap70b (switching B cell complex subunit SWAP70b)
- tfpi2 (tissue factor pathway inhibitor 2)
- tgfb1a (transforming growth factor, beta 1a)
- tgfb1b (transforming growth factor, beta 1b)
- tlr1 (toll-like receptor 1)
- tlr3 (toll-like receptor 3)
- tlr5a (toll-like receptor 5a)
- tlr5b (toll-like receptor 5b)
- tnfa (tumor necrosis factor a (TNF superfamily, member 2))
- tnfb (tumor necrosis factor b (TNF superfamily, member 2))
- tnfrsf1a (tumor necrosis factor receptor superfamily, member 1a)
- traf6 (TNF receptor-associated factor 6)
- trpv1 (transient receptor potential cation channel, subfamily V, member 1)
- tspan36 (tetraspanin 36)
- wasb (WASP actin nucleation promoting factor b)
- zap70 (zeta chain of T cell receptor associated protein kinase 70)
